regulation of cristae formation
Sus scrofa, Gene Ontology annotations

Any process that modulates the frequency, rate or extent of cristae formation.

Identifier: GO:1903850
Parent terms: is a regulation of mitochondrion organization
Regulates: regulates cristae formation
Child terms with annotated genes: positive regulation of cristae formation (3)
Aspect: biological process
Evidence codes: IEA electronic annotation

Genes annotated directly (1):
- OMA1 (OMA1 zinc metallopeptidase): involved in, IEA

Further genes annotated to more specific terms (3):
- MICU1 (mitochondrial calcium uptake 1)
- PINK1 (PTEN induced kinase 1)
- ADCK1 (aarF domain containing kinase 1)
